Human papillomavirus 122 replication protein E1 (gene: E1)
Homo sapiens, Enrichr library Virus-Host PPI P-HIPSTer 2020

Set type: human proteins that interact, or are predicted to interact, with a virus or viral protein
Resource: http://phipster.org/

Genes (38):
ELAVL1 YWHAB RB1 YWHAH RAD23B AP2A1 MDM2 YWHAQ TRIM28 YWHAE SQSTM1 ATM SRC AP2B1 STAT3 GGA2 BRCA1 TK1 YWHAG GGA3 AP2A2 RBL2 NPM1 AP1G1 AP1B1
ESR1 STAT1 RBL1 TAP2 YWHAZ CTNNB1 VCAM1 AP1G2 VCP APP GGA1 GRB2 FN1
